# negative regulation of turning behavior involved in mating (GO:0061096)

Organism: Caenorhabditis elegans
Source: WormEnrichr library Coexpression Predicted GO Biological Process 2018
Set type: genes predicted for the term from their co-expression with genes already linked to it

Genes (200):
ubc-17 egl-47 aex-2 flp-18 lgc-37 cwp-5 tbc-16 daf-5 flp-8 unc-77 F10E7.9 acr-12 glr-3 gar-1 flp-1 capa-1 abts-3 klu-2 cho-1 unc-58 lgc-56 pde-4 saeg-1 cal-4 syd-1
npr-1 twk-17 cha-1 flp-12 mec-18 ubc-21 dop-5 egl-3 lgc-35 gpa-14 npr-18 pde-1 tpa-1 unc-64 cat-1 sta-1 snt-3 gpa-3 twk-43 pdfr-1 dyn-1 nlp-14 lite-1 aat-5 dop-1
egl-2 mec-17 amt-3 twk-29 K11H12.9 snet-1 cpna-4 unc-104 M03C11.1 unc-7 rbf-1 ser-4 klu-1 flp-22 acr-19 egl-21 unc-9 camt-1 F54C9.7 lgc-38 slo-2 npr-27 gnrr-4 daf-38 lron-14
unc-80 npr-3 rga-6 trk-1 nca-2 cpna-5 mgl-2 irk-1 gar-2 egl-23 lgc-39 cab-1 rimb-1 pde-3 odr-3 eat-4 marc-5 acr-2 clip-1 npr-28 ptl-1 snn-1 avr-14 lgc-58 deg-3
dgk-1 mgl-3 lgc-30 mod-1 unc-14 gcy-15 rab-37 lgc-41 flp-3 unc-79 snt-1 kcnl-2 unc-47 unc-13 dkf-2 unc-103 unc-43 sng-1 flp-21 odr-10 ccb-1 kvs-1 scd-2 ser-2 gbb-1
unc-25 tag-180 gpa-7 tom-1 unc-2 sol-1 F21D12.3 lgc-57 gpa-2 tyra-3 unc-18 tax-6 ida-1 hif-1 twk-7 aex-3 snt-4 mec-9 K09E9.4 qui-1 kin-1 flp-16 cdka-1 unc-17 rab-3
flp-9 ncx-4 daf-37 dop-3 unc-10 sbt-1 plc-1 tbc-8 flp-20 flp-13 ceh-24 unc-41 ser-7 nlp-7 F43C9.2 mec-4 olrn-1 acy-2 mec-1 twnk-1 gbb-2 aex-6 madd-4 jnk-1 cmk-1
gpcp-1 snt-7 flp-11 egl-36 trp-2 lgc-46 mec-7 glr-5 cka-2 ceh-23 nhr-6 ins-17 nlp-12 ckk-1 nlp-1 npr-16 flp-7 lgc-50 dop-2 kin-2 flp-17 glc-3 kcc-2 ckr-2 trp-1
